Transcription factor: Runx1 (runt related transcription factor 1) (part 9 of 9)
Species: Mus musculus
Database: UniBind robust binding sites
Method: ChIP-seq peaks with a well-placed motif match, within 1000 bases of a transcription start site; from most of the collection's experiments

Genes with a site, most supported first, continued:
Epb42, Terb2, Patl2, Rps12-ps10, Gm14086, Cops2, ENSMUSG00000074846, Prom2, Mall, ENSMUSG00000093203, ENSMUSG00000082274, ENSMUSG00000103532, ENSMUSG00000087528, Tmem239, ENSMUSG00000089662, Adam33, Spef1, ENSMUSG00000082044, Gm39938, Gm14282, Gm14281, 5330413P13Rik, Prnd, Prokr2, Gm22245,
ENSMUSG00000081243, ENSMUSG00000085709, Gm14210, Otor, Pcsk2, Pcsk2os1, ENSMUSG00000080711, Gm11687, Snord17, ENSMUSG00000088213, Gm11759, ENSMUSG00000083014, Gm14114, Nkx2-2, 6430503K07Rik, ENSMUSG00000098763, Pax1dt, Pax1, Gm24221, Cstdc2, ENSMUSG00000074737, Zfp120, Zfp1004, ENSMUSG00000083964, Zfp442,
ENSMUSG00000082740, Gm14121, Nrsn2, ENSMUSG00000084935, Rem1, Ccm2l, ENSMUSG00000081013, Bpifa1, Bpifb5, ENSMUSG00000083732, Actl10, Gm14215, ENSMUSG00000080237, Procr, Gdf5, ENSMUSG00000076231, ENSMUSG00000081751, Gm14173, ENSMUSG00000076230, Gm37790, Platr27, ENSMUSG00000062846, Vstm2l, Lbp, Arhgap40,
Mir3474, ENSMUSG00000078955, Gm16751, Gm29229, Ptprt, 9430021M05Rik, Gm11451, ENSMUSG00000082514, Mir7003, Gdap1l1, R3hdml, Pabpc1l, Matn4, Spata25, Gm14397, Cdh22, Gm11465, Cebpb, A530013C23Rik, ENSMUSG00000092849, Mir7004, Gm14250, Gm14249, Cbln4, Mc3r,
Gcnt7, Ctcfl, ENSMUSG00000087382, Cimip1, Gm14305, Zfp971, Phactr3, ENSMUSG00000061897, Mtg2, Gm17180, B230312C02Rik, Mir1a-1, Col9a3, Tcfl5, ENSMUSG00000070461, Eef1a2, Oprl1, ENSMUSG00000083397, Hnf4g, ENSMUSG00000103848, Gm7103, Gm5841, 1700003N22Rik, Gm23670, Gm37647,
Gm15467, ENSMUSG00000081657, 4930539M17Rik, Gm38335, Gm2474, Gm5843, Sirpd, Sirpb1b, Gm25863, Mir124-2hg, Bhlhe22, BC002189, ENSMUSG00000106182, Mir7007, Gm43525, Gm43671, Ghsr, Tmem212, Egfem1, Mannr, Gm38066, Lrrc34, Lrriq4, Cldn11, Slc7a14,
Pex5l, Sox2ot, ENSMUSG00000093499, ENSMUSG00000106096, Adad1, ENSMUSG00000094007, ENSMUSG00000054779, ENSMUSG00000081093, ENSMUSG00000105359, Slc25a31, Gm6069, Platr4, Pcdh10, 2610316D01Rik, Pabpc4l, ENSMUSG00000072387, Gm2328, Gm37826, ENSMUSG00000104241, Gm38000, Gm38252, ENSMUSG00000104161, Gm37465, Gm20750, Gm42898,
Gm43472, ENSMUSG00000105840, ENSMUSG00000104831, Sertm1, Sohlh2, Mab21l1, Gm8177, ENSMUSG00000083538, ENSMUSG00000106553, Gm2756, Gm37488, Gm38326, Arhgef26, ENSMUSG00000103502, Gm8388, Vmn2r-ps9, Kcnab1, ENSMUSG00000103513, ENSMUSG00000103620, Veph1, ENSMUSG00000103206, Il12a, Gm7270, Sptssb, Slitrk3,
Gm37193, Fstl5, Fnip2, 4930589L23Rik, Gm26984, ENSMUSG00000102191, ENSMUSG00000103419, Gm42476, Gm16000, Gm22531, Gucy1b1, Fgb, Sfrp2, Fhip1a, Cd1d2, Kirrel1, Etv3l, ENSMUSG00000097428, Mir7011, Gba1, Gm43737, Dcst1, Flad1, Kcnn3, Gm24608,
Mir7669, Creb3l4, Slc39a1, S100a16, S100a8, ENSMUSG00000106117, ENSMUSG00000082826, Gm52952, Adrm1b, Lce1b, Lce1j, Lce1l, Lce3a, Lce3d, Flg, Gm29950, Gm37430, Gm37882, Gm16561, ENSMUSG00000104695, Selenbp2, Gm5070, Ctss, Golph3l, Gm42671,
BC028528, Gm43375, Mtmr11, ENSMUSG00000095260, Txnip, Gm42508, Fmo5, Mir7225, Gm5544, Phgdh, ENSMUSG00000082185, ENSMUSG00000085121, Gm43120, Gm43121, Ptgfrn, Gm42538, Gm42941, Gm43135, Casq2, Ngf, Sycp1, Nr1h5, Gm27024, Syt6, Gm43260,
ENSMUSG00000022187, Gm29572, Gm43584, Kcnd3, Kcnd3os, Gm43848, Gm53046, Cd53, ENSMUSG00000098108, Slc6a17, ENSMUSG00000105944, ENSMUSG00000049231, ENSMUSG00000083462, Gm43099, Gm12525, Gm27244, Aknad1, Henmt1, ENSMUSG00000051638, ENSMUSG00000105371, Slc25a54, ENSMUSG00000105638, Col11a1, Gm26544, Frrs1,
Gm42892, Palmd, 4930455H04Rik, ENSMUSG00000092666, Plppr5, ENSMUSG00000093054, Mir137, ENSMUSG00000093000, ENSMUSG00000097311, ENSMUSG00000104178, Gm9353, Slc44a3, A530020G20Rik, Gm43607, ENSMUSG00000093392, ENSMUSG00000106376, Gm43286, Gm43288, Ndst3, Gm42515, Gm43355, Gm43652, Enpep, ENSMUSG00000106276, Gm43524,
Gm30648, Cxxc4, ENSMUSG00000104530, Tacr3, ENSMUSG00000083610, Gm9408, Gm567, Gm5105, Adh4, 4930425O10Rik, Gm32693, Bmpr1b, Gbp2, Gm19166, Gm43614, Gm43447, ENSMUSG00000104903, Clca3a1, ENSMUSG00000074196, Clca1, Col24a1, Gm16325, Adgrl4, Ptgfr, Gm43618,
Gm43859, ENSMUSG00000090163, St6galnac5, 4930482G09Rik, Gm25757, Asb17os, AI606473, Lhx8, Negr1, ENSMUSG00000085084, Gm43527, Lrrc7, ENSMUSG00000099186, Gm22781, 4930423M02Rik, Gm11798, 8430436N08Rik, Gdf6, Gm11827, ENSMUSG00000083025, Mir684-2, Gm11839, Gm11841, Gm11823, Gm11844,
Necab1, Calb1, Decr1, Gm11852, ENSMUSG00000050550, ENSMUSG00000082876, Fut9, ENSMUSG00000094344, Spaca1, ENSMUSG00000095588, ENSMUSG00000082709, Gm25581, Tmem215, ENSMUSG00000065873, Gm26049, ENSMUSG00000087623, Ccl27a, Cd72, Sit1, ENSMUSG00000085351, Gm12473, Or13j1, Hrct1, ENSMUSG00000099252, ENSMUSG00000084274,
Melk, ENSMUSG00000086211, Gm12678, Gabbr2, ENSMUSG00000081152, Plppr1, Grin3a, Gm23043, Tal2, Gm23745, ENSMUSG00000082111, ENSMUSG00000081504, Gm26657, Ptpn3, Gm12537, Gm12538, ENSMUSG00000089286, ENSMUSG00000073846, Gm12578, Gm12579, Gm12594, Gm12529, Slc46a2, Mup-ps26, Rnf183,
Hdhd3, ENSMUSG00000085223, Kif12, Mir455, Gm11212, Aknaos, Tnfsf15, Pappa, Astn2, Tlr4, Gm11751, Brinp1, Gm11221, Gm11225, Gm11228, Aldoart1, Rasef, ENSMUSG00000085034, B230208B08Rik, ENSMUSG00000099273, Gm11268, Gm11248, Gm11415, Mir491, ENSMUSG00000081784,
Gm13273, ENSMUSG00000073809, Gm13286, ENSMUSG00000086074, ENSMUSG00000094498, Gm13283, Gm13284, Ifnz, Gm13275, Gm13288, Ifna1, Gm12609, ENSMUSG00000081987, Tek, ENSMUSG00000084624, Gm28096, Cyp2j6, ENSMUSG00000048747, 0610025J13Rik, Gm12846, Gm12705, ENSMUSG00000070891, ENSMUSG00000084478, Gm12702, ENSMUSG00000081553,
Gm12793, Lepr, ENSMUSG00000084208, ENSMUSG00000082264, Fyb2, Bsnd, Ttc22, Gm12850, ENSMUSG00000082279, Gm12899, Slc1a7, Echdc2, ENSMUSG00000083783, Gm20731, Rab3b, Agbl4, Gm12821, Gm12818, Kncn, P3r3urf, Gm49337, Gm12951, ENSMUSG00000082592, Tmem69, Rpl36-ps8,
Dynlt4, Gm12828, ENSMUSG00000087228, ENSMUSG00000087807, Dmap1, Gm12844, Mir7226, Tie1, Gm12857, Gm12868, Gm12957, Edn2, Col9a2, Gm12890, Oxct2b, Gm17244, Gm22154, ENSMUSG00000054304, ENSMUSG00000086087, Inpp5b, Grik3, Csf3r, Gm12933, Gm24161, Gm12939,
Gm12947, CK137956, Csmd2, Trim62, Tmem54, Zbtb8b, Mir7016, Gm23845, Hcrtr1, Snord85, ENSMUSG00000086548, Matn1, ENSMUSG00000083368, ENSMUSG00000077323, Gm28872, Cd164l2, Kdf1, Nr0b2, Sfn, Gm12985, Crybg2, Fam110d, Trim63, Selenon, Rhd,
Gm12982, ENSMUSG00000085002, Stpg1, Il22ra1, Gm13006, Gm13007, Gm23834, ENSMUSG00000085833, ENSMUSG00000092848, ENSMUSG00000093294, Gm13002, ENSMUSG00000070667, 1700013G24Rik, Ldlrad2, 1700095J12Rik, Mir7019, Pla2g5, Pla2g2e, Rnf186, ENSMUSG00000080708, ENSMUSG00000094359, Pax7, 4933427I22Rik, Gm13029, Padi4,
Gm26226, Gm13031, Clcnka, ENSMUSG00000086061, Tmem82, Slc25a34, Agmat, Fhad1os1, Gm13053, Gm13062, ENSMUSG00000110067, Pdpn, Lrrc38, ENSMUSG00000081792, Pramel1, ENSMUSG00000083930, Gm13126, Gm13223, Smarca5-ps, Gm13231, ENSMUSG00000094417, Gm13238, ENSMUSG00000081595, ENSMUSG00000082195, ENSMUSG00000073716,
ENSMUSG00000093919, Gm13140, ENSMUSG00000094017, ENSMUSG00000094849, ENSMUSG00000081627, Gm13135, Zfp982, ENSMUSG00000081179, ENSMUSG00000094320, Agtrap, Mir7022, Disp3, Gm13206, Ciroz, ENSMUSG00000086606, ENSMUSG00000086740, Cort, Rbp7, Gm13065, Mir34a, Gm37795, Gm13091, Slc45a1, Gm13096, Hes3,
Gm13645, Gm833, Ajap1, Gm13115, Trp73os, Trp73, Gm26036, Megf6, Gm13133, Prdm16, Prdm16os, Mmel1, Mmp23, Mxra8, Mxra8os, C1qtnf12, Ttll10, Perm1, ENSMUSG00000092698, Gm15459, Zfp804b, Steap4, ENSMUSG00000105068, Gm42684, Gm42686,
Gm17936, Grm3, Gm42676, Gm6650, Dnd1-ps, Pclo, Gm42451, Gm21009, Slc26a5, Kmt2e, ENSMUSG00000088170, ENSMUSG00000105987, Snhg26, ENSMUSG00000086729, Drc11l, Crygn, Prkag2os1, Gm19088, ENSMUSG00000104651, Htr5a, ENSMUSG00000105999, A230098N10Rik, Drc1, Gm9899, Trim54,
Gm43811, Gm15613, Gm2420, 4930557J02Rik, Msantd1, Mir3097, Hgfac, E130018O15Rik, Hmx1, Cpz, Ppp2r2c, Gm42506, Stk32b, Bst1, Gm42983, Gm43092, Kcnip4, Mir6417, C130083M11Rik, Lgi2, 5033403H07Rik, Gm15820, ENSMUSG00000083902, Gm42482, Gm17977,
Cbfa2t2-ps1, Gm43753, Nwd2, ENSMUSG00000093780, Gm42645, Gm43772, Gm43794, Gm43279, Gm43280, Gm43282, ENSMUSG00000106832, ENSMUSG00000085363, 4930425K10Rik, Kctd8, ENSMUSG00000093129, ENSMUSG00000043484, Gabra4, Slc10a4-ps, Cwh43, Spata18, Lnx1, ENSMUSG00000088783, Arl9, Gm34728, Gm24524,
ENSMUSG00000094833, Mob1b, Rassf6, Cxcl5, Cxcl3, Cxcl15, ENSMUSG00000088102, Odaph, U90926, ENSMUSG00000088777, Mir1961, ENSMUSG00000053208, ENSMUSG00000107092, Bmp3, Gm35394, ENSMUSG00000089491, ENSMUSG00000085915, ENSMUSG00000105097, 9430085M18Rik, ENSMUSG00000106586, Gm42619, ENSMUSG00000082527, Mir5619, Sparcl1, Dmp1,
ENSMUSG00000048334, Gm26519, ENSMUSG00000105531, Gm42915, Gm32973, Brdt, 1700028K03Rik, Gm9850, Rps19-ps8, ENSMUSG00000105188, Gm42518, Pde6b, Cplx1, Rnf212, ENSMUSG00000094409, ENSMUSG00000072762, Zfp932, ENSMUSG00000097863, Gm32996, Mir7026, ENSMUSG00000099130, Gm43118, C130026L21Rik, Gm26953, ENSMUSG00000098599,
ENSMUSG00000099235, Miat, ENSMUSG00000099010, Gm43758, Asphd2, Sez6l, Myo18b, Crybb2, Gm42161, Wscd2, Cmklr1, Gm43336, ENSMUSG00000065320, Dao, Foxn4, ENSMUSG00000086302, Gm13823, Hnf1a, Gm10401, 4930401G09Rik, ENSMUSG00000107353, Gm14508, ENSMUSG00000090728, Tmem233, Ccdc60,
Hspb8, Srrm4os, ENSMUSG00000041512, ENSMUSG00000107327, Gm3786, Gm15727, Gm9754, ENSMUSG00000095477, Gm43788, Gm43275, Gm43051, Gm7538, ENSMUSG00000085708, Tbx3os1, Gm5563, Tbx5, Sds, Gm15690, Gm43579, Dtx1, Gm43068, Oas1c, Oas1b, Gm15546, ENSMUSG00000104872,
Mir8115, Bcl7a, ENSMUSG00000087336, Gm23458, Lrrc43, ENSMUSG00000089389, Hcar1, Pitpnm2os1, Gm37415, Tctn2, Rflna, Gm42839, ENSMUSG00000105189, Tmem132c, Tmem132d, Gm42495, Piwil1, ENSMUSG00000105483, Rimbp2, Adgrd1, ENSMUSG00000060419, Gm42979, Ndufa12-ps, Gm42467, Caln1,
Gm43483, Gm42992, Gm28616, ENSMUSG00000088123, Gm7902, ENSMUSG00000107322, Gm50474, Fkbp6, Gm42731, Gm43091, Gm16061, Dtx2, Upk3b, Upk3bl, ENSMUSG00000086220, Cldn15, ENSMUSG00000098131, ENSMUSG00000106476, Sap25, ENSMUSG00000106435, Prkar1b, Mir7037, Tmem184a, Gm42423, Gm43702,
ENSMUSG00000083382, Papolb, Mmd2, ENSMUSG00000082308, Gm43378, ENSMUSG00000090981, ENSMUSG00000104836, Gm7291, Rbakdn, Tmem130, Gpr12, Pdx1, Plut, Mir7k, ENSMUSG00000057157, D5Ertd605e, Gm10167, ENSMUSG00000106899, ENSMUSG00000107098, Gm15406, Gm43450, ENSMUSG00000107112, Gm52977, ENSMUSG00000107262, Kl,
Gm2651, Vps50, Calcr, Pon2, Slc25a13, Gm44094, Gm6578, Gpr85, Tfec, ENSMUSG00000099244, ENSMUSG00000086409, Asz1, Cftr, ENSMUSG00000071568, Ptprz1, Lep, Rbm28, Kcp, ENSMUSG00000097137, Mir96, Mir183, Cpa1, Mir29b-1, Mir29a, Gm27019,
ENSMUSG00000086922, Lrguk, Gm14547, Gm13862, Fam180a, 1700065J11Rik, Chrm2, 9330158H04Rik, ENSMUSG00000107035, Gm23010, 8030453O22Rik, Adck2, Moxd2, Gm49885, Trbv13-2, Trbj2-2, Trbj2-3, Trbj2-4, Trbj2-5, Trbj2-7, Trbj2-6, Or10ac1, Or2a12, Gm17472, Gm6352,
Sspo, Gm5111, Gimap9, Gimap3, ENSMUSG00000107916, Stk31, ENSMUSG00000108145, Hoxa4, Hoxa3, Gm28308, Hoxa9, ENSMUSG00000099248, Evx1, Evx1os, ENSMUSG00000086946, Wipf3, ENSMUSG00000093878, ENSMUSG00000093560, Gprin3, Snca, Gm43892, ENSMUSG00000107968, 2610300M13Rik, Gm36816, Gm25260,
Igkv4-58, Fabp1, Smyd1, Gm44110, Gm44111, Gm44175, Cd8a, Gm44604, Gm45051, Gm18402, Dnah6, ENSMUSG00000080824, Rnf26rt, Lrrtm1, Gm44435, Ctnna2, Gm44202, Eva1a, Gm15864, Sema4f, Ino80b, Slc4a5, Stambp, ENSMUSG00000088031, Cd207,
ENSMUSG00000099263, Vax2, Ankrd53, 1700124L16Rik, ENSMUSG00000108525, Gm5312, Gm7498, Gm10445, ENSMUSG00000081669, Gm43957, Gm5878, Spr, Noto, Fbxo41, Figla, Gm44089, Gm28720, Gm43936, Gm44292, Prokr1, ENSMUSG00000108120, ENSMUSG00000108042, ENSMUSG00000108227, Gm44178, Chchd6,
Gm20426, Chst13, Cfap100, ENSMUSG00000093052, Fbln2, Gm45216, Grip2, Trh, A730049H05Rik, Tafa4, ENSMUSG00000108185, ENSMUSG00000084319, Chl1, Il5ra, Rpl36-ps12, Gm44101, ENSMUSG00000107751, Grm7, Gm20387, ENSMUSG00000100219, Lmcd1, Lhfpl4, ENSMUSG00000095146, Prrt3, Slc6a11,
Timp4, Gm44079, ENSMUSG00000108204, Mir7660, Rho, Or6d12, Mir7043, ENSMUSG00000108038, Cxcl12, ENSMUSG00000082791, Gm23908, Zfp9, Cacna2d4, Ccdc77, Gm43916, Gm43915, A2m, ENSMUSG00000108090, Gm16556, Clec4n, ENSMUSG00000107600, Mir200c, Mir141, Gm15884, Gm29008,
Tpi1, Mir8113, Tuba3a, Scnn1a, Plekhg6, Ntf3, Kcna5, ENSMUSG00000107368, Fgf6, 9330179D12Rik, Gm43635, Prmt8, Gm44190, Gm44371, Nrip2, Gm15862, Klrb1a, Clec2i, Olr1, Gm44243, Klrk1, Klrc3, ENSMUSG00000058873, Mansc1, Gm44238,
Ddx47, Gm29803, Pbp2, ENSMUSG00000082691, Gm14329, Grin2b, Gm26653, Eif4a3l1, Gm6728, Gm44069, ENSMUSG00000100707, Slco1a6, Ldhb, ENSMUSG00000107839, Gm31108, Gm23272, Sox5os4, ENSMUSG00000088867, Gm26666, Gm15687, ENSMUSG00000087204, Pthlh, Far2, ENSMUSG00000086777, Ipo8,
2610017A05Rik, Etfbkmt, ENSMUSG00000084083, ENSMUSG00000081126, ENSMUSG00000082072, Gm21814, ENSMUSG00000107620, Cacng8, Cacng6, 3300002P13Rik, ENSMUSG00000107985, Oscar, Tfpt, Prpf31, Mir3572, Gm44581, ENSMUSG00000082093, Cdc42ep5, ENSMUSG00000108761, Gm15494, Tnni3, Gm15873, Gm44877, Brsk1, Isoc2b,
Gm36210, Gm44983, Nat14, ENSMUSG00000109080, Zfp582, Gm16307, Or2bd2, Or10am5, Gm44863, Zim3, Zfp264, Zfp773, Gm45364, ENSMUSG00000082872, Vmn2r56, Gm4247, ENSMUSG00000109724, Slc27a5, ENSMUSG00000109830, Sult2a4, Ehd2, ENSMUSG00000109984, Zfp541, Meis3, C5ar1,
Gm17826, Gm29443, Gm29442, ENSMUSG00000108610, Ptgir, Pnma8b, Ccdc8, ENSMUSG00000108807, Psg17, Pglyrp1, Rsph6a, Gipr, Gpr4, Gm25134, Mir343, Gm26852, Ckm, Gm45114, Gm16175, Gm19345, Ceacam16, Igsf23, Gm44651, Gm44576, Zfp112,
Zfp111, Zfp108, Plaur, Pinlyp, Ethe1, Zfp575, Dmrtc2, Lypd4, Erfl, Gm44970, Mir6537, 9130221H12Rik, ENSMUSG00000108503, ENSMUSG00000108553, ENSMUSG00000108304, Gm29763, ENSMUSG00000101800, Ltbp4, Gm44924, Gm52980, ENSMUSG00000108314, Gm6518, 1700028B04Rik, Nccrp1, Acp7,
Lgals7, Mir1963, Ryr1, Catsperg1, Ppp1r14a, Zfp790, Gm26810, Syne4, Gm25259, Lrfn3, Nphs1, Kirrel2, Nphs1os, Zbtb32, Upk1a, Gapdhs, Ffar1, Gm12783, Gm12778, ENSMUSG00000108575, Wdr88, Gpatch1, Tdrd12, Gm38285, Tshz3,
Gm22203, ENSMUSG00000094848, ENSMUSG00000074903, Vstm2b, Topbp1-ps2, Gm6872, Gm7224, ENSMUSG00000092238, ENSMUSG00000093639, Gm38999, Lim2, Siglece, Klk13, Klk9, Acp4, Gm18905, Syt3, ENSMUSG00000108322, Gm44646, Mybpc2, Mir7053, Izumo2, ENSMUSG00000109227, Tsks, Gm45669,
Slc17a7, Dkkl1, Slc6a16, Ntf5, Lhb, Ftl1, ENSMUSG00000110350, Fgf21, Fut1, Mamstr, Spaca4, Grin2d, Odad1, Gm45442, Abcc6, Abcc8, Mrgprb4, Csrp3, Dbx1, Ano5, Gm29296, Luzp2, Siglech, Gm44616, Gabrg3,
Gm9962, Gabra5, ENSMUSG00000109475, ENSMUSG00000096913, Gm7367, Mkrn3, Chrna7, Gm44627, Fan1, Apba2, 1810008I18Rik, Gm45213, Gm18988, Mir7057, ENSMUSG00000109039, Gm44755, ENSMUSG00000109342, Ttc23, Gm39027, Gm44886, Gm29683, ENSMUSG00000109028, Gm29295, 1700011C11Rik, Gm28745,
Gm44552, Chd2, Gm44734, Gm4971, Gm45005, Gm7580, Gm30459, ENSMUSG00000069196, ENSMUSG00000087896, ENSMUSG00000108603, ENSMUSG00000108460, ENSMUSG00000103663, ENSMUSG00000108616, Gm45168, Gm45169, Rhcg, Mesp1, Anpep, ENSMUSG00000108757, ENSMUSG00000082954, Hddc3, Man2a2, ENSMUSG00000091989, Gm44649, Zscan2,
ENSMUSG00000109401, Fsd2, Adamtsl3, ENSMUSG00000109290, Gm39043, Vmn2r69, Rab38, Gm6240, Gm45223, Ccdc83, ENSMUSG00000108628, Ndufc2, Gm45186, Gm44507, ENSMUSG00000091496, Slco2b1, Or2at4, ENSMUSG00000108985, ENSMUSG00000099137, Gm8463, Phox2a, Folr1, Or55b3, Or51e1, Gm45688,
Or51a7, Or51ah3, Or51b4, ENSMUSG00000083854, Or52f1-ps1, Trim30a, ENSMUSG00000082154, Or52n4, ENSMUSG00000086229, Or52n2b, Or52e7, Gm22504, ENSMUSG00000081911, ENSMUSG00000049740, Cyb5r2, Gm9449, Gm18944, Tub, ENSMUSG00000109107, Gm24888, ENSMUSG00000105232, BC051019, B430319F04Rik, Lyve1, Dkk3,
ENSMUSG00000109968, Gm45615, Calca, Insc, Gm45017, Sox6, ENSMUSG00000108359, Tmc7, Gm45236, Gpr139, Ppp1ccb, Crym, Gm9165, Gm45047, Otoa, ENSMUSG00000108697, Hs3st2, ENSMUSG00000108351, Gm44985, Ern2, Chp2, Gm44663, Gm44745, Zkscan2, Hs3st4,
Gm27040, Il27, ENSMUSG00000108382, Gm21984, Kif22, Qprt, Gm18561, ENSMUSG00000108760, Mir7060, Tmem265, ENSMUSG00000099579, Ctf1, Stx1b, Cox6a2, Slc5a2, ENSMUSG00000084964, Gm45121, ENSMUSG00000108540, Plpp4, ENSMUSG00000050189, Btbd16, Cdcp3, Fam24a, Gpr26, Cpxm2,
Gm15677, Gm10584, Gm15582, Gm45501, Mmp21, ENSMUSG00000081431, ENSMUSG00000050066, ENSMUSG00000073803, ENSMUSG00000109598, ENSMUSG00000109898, ENSMUSG00000110078, Gm45278, Tcerg1l, Gm45668, Gm45613, Msx3, Or13a27, Gm6376, Or13a21, Syce1, Urah, Gm15542, Nlrp6, ENSMUSG00000110355, Cdhr5,
Sct, Drd4, ENSMUSG00000091083, Cend1, Gm16982, Mir7063, Muc2, Brsk2, Krtap5-22, Krtap5-3, ENSMUSG00000109936, Gm26143, Syt8, Tnni2, Prr33, Nctc1, Gm49394, Gm7290, Th, Tspan32os, Trpm5, Tnfrsf23, Osbpl5, Gm44999, ENSMUSG00000073778,
Ano1, Gm44930, ENSMUSG00000103394, ENSMUSG00000096999, Saxo5, Rps23rg1, Rprl3, Gm7389, Gm45048, ENSMUSG00000074482, ENSMUSG00000086805, Prr36, Lrrc8e, ENSMUSG00000087876, ENSMUSG00000109448, ENSMUSG00000109462, Gm45076, Gm45073, Gm18393, Gm44516, ENSMUSG00000109162, Gm44789, Myo16, 3930402G23Rik, Gm7600,
Gm6524, ENSMUSG00000093319, Spaca7b, ENSMUSG00000031510, ENSMUSG00000109995, Gm45680, Sox1, Gm33326, ENSMUSG00000109582, Mir7065, Atp4b, 1700029H14Rik, ENSMUSG00000068631, Arhgef10, Csmd1, ENSMUSG00000090334, Gm45493, ENSMUSG00000110530, Gm40466, Gm20797, Defb52, Tpte, Gm45452, Plat, Gm45555,
Mir486, Mir3107, Gm24335, Zmat4, Ido1, Adam18, Gm45237, Gm31045, Gm16159, ENSMUSG00000087981, Gm31784, ENSMUSG00000110222, ENSMUSG00000110351, ENSMUSG00000109953, Chrna6, 7420700N18Rik, Mir6395, Gm35520, ENSMUSG00000110236, Gm45398, Gm16192, Gm45590, ENSMUSG00000110155, Gm37972, Fam149a,
Gm8575, Gm45576, Gm8623, E030037K01Rik, 1700061N14Rik, Cldn22, 4930555F03Rik, Aga, Hdnr, ENSMUSG00000109797, Gm16179, 4930512H18Rik, Spock3, Sgo2b, Cpe, Marchf1, Gm32568, Tktl2, Gm24677, Nat2, Gm9755, Gm22018, Lpl, Lzts1, Ncan,
ENSMUSG00000109523, Tmem59l, Iqcn, Kcnn1, ENSMUSG00000020887, ENSMUSG00000110685, Or2z8, Hsh2d, Mir7068, ENSMUSG00000110543, Gm7990, ENSMUSG00000099012, Gm45286, Gm45714, Ednra, 1700092C02Rik, Pou4f2, Gm47209, ENSMUSG00000082491, Gm17072, Ucp1, Mgat4d, Or10k2, Ptger1, 1700067K01Rik,
Palm3, Rln3, ENSMUSG00000074215, Mri1, ENSMUSG00000086067, Trmt1, Dand5, Wdr83, Wdr83os, ENSMUSG00000089213, Cks1brt, ENSMUSG00000084895, ENSMUSG00000090043, ENSMUSG00000098439, Gm10637, 4930535O05Rik, Cbln1, Gm2694, ENSMUSG00000098086, Gm2716, Gm45497, ENSMUSG00000094790, Gm22428, ENSMUSG00000089148, Gm45662,
Gm45289, Gm45290, Gm45293, Irx5, Irx6, Slc6a2, Gm45766, Mt3, ENSMUSG00000110710, Slc12a3, ENSMUSG00000094257, Mir7072, Pllp, Gm7418, Gm45758, Gm31224, Cngb1, Csnk2a2, 4933406B17Rik, Cfap263, Cdh8, A330008L17Rik, Impdh2-ps, Gm45391, Gm45750,
Gm45711, Cmtm1, Cmtm2b, ENSMUSG00000078953, Gm45843, ENSMUSG00000069925, Gm8798, Ces2g, ENSMUSG00000099465, Kctd19, Lrrc36, Hsd11b2, ENSMUSG00000110686, Psmb10, Dpep3, ENSMUSG00000060019, ENSMUSG00000083734, Tmed6, ENSMUSG00000109868, ENSMUSG00000110528, Tle7, Calb2, Il34, ENSMUSG00000085068, ENSMUSG00000118613,
Chst5, ENSMUSG00000110435, Cntnap4, Gm26994, Nudt7, Gm5357, Plcg2, Hsd17b2, Gm45776, Necab2, Slc38a8, Adad2, Wfdc1, Meak7, ENSMUSG00000097702, ENSMUSG00000098560, Foxc2, Gm26784, Gm27045, Gm45833, Klhdc4, ENSMUSG00000077421, ENSMUSG00000091952, Mir7237, Trhr2,
Il17c, ENSMUSG00000110656, ENSMUSG00000065915, Mir7079, ENSMUSG00000069862, ENSMUSG00000088632, ENSMUSG00000096406, ENSMUSG00000094541, ENSMUSG00000096037, Gm29773, ENSMUSG00000090118, Kcnk1, Gm31718, ENSMUSG00000088710, Gm10722, Gm11168, Gm10717, Gm10715, Mir101c, 4930433N12Rik, Gm31138, Gria4, ENSMUSG00000110644, Casp12, Pdgfd,
Pgr, ENSMUSG00000078117, Gm16833, Cntn5, ENSMUSG00000109590, ENSMUSG00000110734, Phxr4, ENSMUSG00000111540, Piwil4, ENSMUSG00000059658, Gm16302, ENSMUSG00000077614, Mir7650, 4930540M03Rik, Deup1, Gm5119, Mtnr1b, ENSMUSG00000111405, ENSMUSG00000105805, ENSMUSG00000111743, Gm19178, Col5a3, Gm24067, Gm23008, Mir7082,
S1pr5, Gm48303, Ap1m2, ENSMUSG00000110915, ENSMUSG00000099192, Gm16164, Gm48255, Gm25861, Gm1110, Gm48673, Gm15606, Tmem45b, ENSMUSG00000111166, Kcnj1, ENSMUSG00000098758, Kirrel3, ENSMUSG00000088056, ENSMUSG00000110774, 4933422A05Rik, Fez1, Gm34885, Esam, Vsig2, Or8b1, Or8g36,
ENSMUSG00000101963, ENSMUSG00000064791, ENSMUSG00000095118, Gm48565, Crtam, ENSMUSG00000110747, Mir100, Mir125b-1, Gm28119, Gm48814, 4930546K05Rik, ENSMUSG00000087456, ENSMUSG00000111133, Trim29, ENSMUSG00000110808, ENSMUSG00000111283, Mfrp, ENSMUSG00000060467, Gm30671, Cd3g, Mir7086, Tmprss13, Fxyd6, Fxyd2, Gm48529,
ENSMUSG00000110864, ENSMUSG00000094893, Gm31816, Nxpe2, Nxpe1-ps, ENSMUSG00000063543, Drd2, Gm11149, ENSMUSG00000110916, Layn, Pou2af1, Gm47828, 2010007H06Rik, Pou2af3, Slc35f2, Gm16380, Tnfaip8l3, Cib2, Acsbg1, ENSMUSG00000110867, Isl2, Gm17226, Cspg4, Scamp5, Gm16130,
Stra6, Pml, 4930461G14Rik, Rec114, Gm33180, Gm49759, 9230112J17Rik, ENSMUSG00000111033, Spesp1, Itga11, Calml4, Gm2553, ENSMUSG00000110768, Megf11, Gm47350, Pclaf, Snx22, Fbxl22, Mir190a, Tln2, Gm19987, ENSMUSG00000086648, Gm10642, ENSMUSG00000096160, Gm27220,
ENSMUSG00000098959, ENSMUSG00000097211, Gm36948, Gm7265, ENSMUSG00000102971, Wdr72, Gm16551, Myo5c, Bcl2l10, Hcrtr2, Sack1b, Tinag, Klhl31, Gm47789, Gm47818, Gsta4, ENSMUSG00000111423, ENSMUSG00000059422, Gm28620, Filip1, D430036J16Rik, Gm8228, Gm28070, ENSMUSG00000103710, Gm37374,
Gm28231, ENSMUSG00000100337, Gm20537, Zfp949, Mthfs, Ankrd34c, Rasgrf1, ENSMUSG00000102406, Gm37477, Gm15493, Gm47168, C78334, Gm50488, ENSMUSG00000102097, Zbtb38, C430002N11Rik, Gm8520, ENSMUSG00000101209, Clstn2, Prr23a1, Prr23a2, Prr23a3, Foxl2, Foxl2os, Cldn18,
Sox14, ENSMUSG00000099631, Gm28586, Gm37962, Gm5161, Gm36958, Gm47427, Slco2a1, Bfsp2, Cpne4, Gm22720, Mirlet7g, Tlr9, Grm2, Hyal1, Hyal3, 4921523L03Rik, Mir7088, Rps2-ps11, 1700102P08Rik, ENSMUSG00000093067, Tmem89, Gm37284, Gm42432, Mir6236,
ENSMUSG00000091102, Gm42470, Prss42, Prss44, Prss43, Prss50, Rtp3, Gm42523, ENSMUSG00000111364, Gm47950, Susd5, Ccr4, ENSMUSG00000097821, ENSMUSG00000052724, ENSMUSG00000098127, ENSMUSG00000111564, Gm5921, ENSMUSG00000111398, Gadl1, Gm16295, Mir26a-1, ENSMUSG00000111197, Myd88, Gm49427, Gm47050,
ENSMUSG00000111498, Gm39456, Gm18101, ENSMUSG00000111720, 1700020M21Rik, ENSMUSG00000110751, Gm47092, Gm47095, Gm47108, 1700048O20Rik, Gm47128, Gm35454, Gm47133, Gm47137, Gm47136, Topaz1, ENSMUSG00000097322, Zfp660, Zfp105, Gm23323, Cdcp1, Gm2774, Ccr2, Mycs, Nudt11,
Gm26618, Dgkk, Gm14381, Foxp3, Ccdc22, Gm36995, Magix, Ccdc120, Kcnd1, Pcsk1n, Gm14799, Ebp, Dynlt3, Srpx, Nyx, Maob, Gm5383, ENSMUSG00000082855, ENSMUSG00000118439, Il13ra1, Sowahd, Sh2d1a, Dcaf12l2, Dcaf12l1, Smarca1,
Sash3, Rab33a, Gm15036, Arhgap36, Firre, Gpc4, ENSMUSG00000086173, Ccdc160, Ct55, Zfp36l3, Atf1-ps, Rbmx, Gpr101, F9, Mcf2, Hapstr2, Sox3, Ldoc1, Slitrk4, Mamld1, Gpr50, Prrg3, Gabre, Gabrq, Cetn2,
Nsdhl, Zfp185, Pnma3, Xlr4b, Slc6a8, Plxnb3, Srpk3, Gm14817, Avpr2, ENSMUSG00000081375, Xlr4e-ps, Gab3, ENSMUSG00000080254, Gm15378, ENSMUSG00000082244, Dxz4, Actr3-ps, Tsga8, Dmd, Gm6964, Nr0b1, ENSMUSG00000084269, Arx, Pola1, Pcyt1b,
Gm9009, Gm9051, Pgr15l, Stard8, Nalf2, Nlgn3, Gm4779, 8030474K03Rik, Gm3858, Nhsl2, Tsix, ENSMUSG00000098262, ENSMUSG00000082383, Gm6222, Gm9673, Magee1, Fndc3c1, Cysltr1, Lpar4, Gm14836, Gpr174, Hmgn5, ENSMUSG00000083210, Pou3f4, Zfp711,
Chm, Klhl4, Pabpc5, Nox1, Trmt2b, ENSMUSG00000085226, 3632454L22Rik, Gprasp2, Bex4, BC065397, Rab9b, H2bw2, ENSMUSG00000081295, ENSMUSG00000081938, Il1rapl2, Trap1a, Tbc1d8b, Ripply1, Morc4, Nup62cl, ENSMUSG00000086441, ENSMUSG00000083646, Kcne5, Gm4995, Chrdl1,
Pak3, Gm8202, Alg13, Amot, Htr2c, Lrch2, ENSMUSG00000081928, Gm15129, Alas2, Mir3620, Apex2, Gpr173, 3010001F23Rik, Shroom2, Gpr143, Klf8, Ptchd1, Gm15156, ENSMUSG00000083841, ENSMUSG00000082002, ENSMUSG00000081222, ENSMUSG00000108981, Gm15202, Gpm6b, Ofd1,
Trappc2, Tlr8, Frmpd4, Kdm5d, Ddx3y
